Organism: Bos taurus
Source: Gene Ontology annotations
Aspect: molecular function
Evidence codes: IBA biological aspect of ancestor; IDA direct assay; IEA electronic annotation; ISS sequence or structural similarity

Genes annotated directly (3):
- P00974: enables, IDA PMID:4338; IEA; IBA
- SERPINA3-1 (serpin peptidase inhibitor, clade A (alpha-1 antiproteinase, antitrypsin), member 3): enables, IDA PMID:10567388; IEA; IBA
- SERPINA3-3 (endopin 1b): enables, IDA PMID:16716310; IEA; ISS; IBA

Genes annotated directly: enables, IEA; IBA (39):
SERPINE3, SERPINB10, SERPING1, F1MNL7, LOC281376, SERPINF1, TFPI2, SERPINB12, SERPINA7, LOC522479, LOC617406, LOC617396, SERPINA14, LOC132342099, LOC112445470, TKDP1, SERPINC1, LOC511695, LOC786410, SERPIND1, LOC519132, SERPINB2, SERPINB8, P00976, P00975,
LOC404051, SERPINE1, SERPINH1, LOC404103, LOC107131803, SERPINB4, SERPINA6, TFPI, SERPINB1, SERPINB6, AGT, SERPINI1, SERPINA1, SERPINF2

Genes annotated directly: enables, IEA (77):
- SLCO4A1 (solute carrier organic anion transporter family member 4A1)
- E1BB19
- A0AAA9S9L5
- IGFBPL1 (insulin like growth factor binding protein like 1)
- SLCO2A1 (solute carrier organic anion transporter family member 2A1)
- PTI (pancreatic trypsin inhibitor)
- C6 (complement C6)
- SERPINE2 (serpin family E member 2)
- WFDC2 (WAP four-disulfide core domain 2)
- SMOC1 (SPARC related modular calcium binding 1)
- SLCO5A1 (solute carrier organic anion transporter family member 5A1)
- SERPINA10 (serpin family A member 10)
- WFIKKN1 (WAP, follistatin/kazal, immunoglobulin, kunitz and netrin domain containing 1)
- COL6A3 (collagen type VI alpha 3 chain)
- SPINK1 (serine peptidase inhibitor Kazal type 1)
- SERPINA11 (serpin family A member 11)
- SPINK8 (serine peptidase inhibitor Kazal type 8 (putative))
- A0AAA9SJZ3
- SLCO3A1 (solute carrier organic anion transporter family member 3A1)
- SPOCK2 (SPARC (osteonectin), cwcv and kazal like domains proteoglycan 2)
- APP (amyloid beta precursor protein)
- SPINLW1 (serine peptidase inhibitor-like, with Kunitz and WAP domains 1 (eppin))
- LOC404061 (spleen trypsin inhibitor I)
- IGFBP7 (insulin like growth factor binding protein 7)
- SERPINA12 (serpin peptidase inhibitor, clade A (alpha-1 antiproteinase, antitrypsin), member 12)
- SERPINB5 (serpin family B member 5)
- FSTL5 (follistatin like 5)
- SLCO4C1 (solute carrier organic anion transporter family member 4C1)
- SPINK2B (serine peptidase inhibitor, Kazal type 2B)
- SPARCL1 (SPARC like 1)
- SERPINB7 (serpin family B member 7)
- COL28A1 (collagen type XXVIII alpha 1 chain)
- WFIKKN2 (WAP, follistatin/kazal, immunoglobulin, kunitz and netrin domain containing 2)
- FSTL4 (follistatin like 4)
- FSTL3 (follistatin like 3)
- SPINK4 (serine peptidase inhibitor Kazal type 4)
- TMEFF1 (transmembrane protein with EGF like and two follistatin like domains 1)
- SLCO1A2 (solute carrier organic anion transporter family member 1A2)
- CPAMD8 (C3 and PZP like alpha-2-macroglobulin domain containing 8)
- SLCO1C1 (solute carrier organic anion transporter family member 1C1)
- FST (follistatin)
- SMOC2 (SPARC related modular calcium binding 2)
- CRIM1 (cysteine rich transmembrane BMP regulator 1)
- WFDC8 (WAP four-disulfide core domain 8)
- LOC100337223 (serpin B4)
- COL7A1 (collagen type VII alpha 1 chain)
- SLCO2B1 (solute carrier organic anion transporter family member 2B1)
- PAPLN (papilin, proteoglycan like sulfated glycoprotein)
- AGRN (agrin)
- SPOCK1 (SPARC (osteonectin), cwcv and kazal like domains proteoglycan 1)
- A0AAA9TXI6
- A0A3Q1N535
- SERPINB9 (serpin family B member 9)
- HTRA3 (HtrA serine peptidase 3)
- SPINT2 (serine peptidase inhibitor, Kunitz type 2)
- APLP2 (amyloid beta precursor like protein 2)
- ITIH2 (inter-alpha-trypsin inhibitor heavy chain 2)
- SPINT1 (serine peptidase inhibitor, Kunitz type 1)
- SPINT4 (serine peptidase inhibitor, Kunitz type 4)
- CFI (complement factor I)
- RECK (reversion inducing cysteine rich protein with kazal motifs)
- ITIH4 (inter-alpha-trypsin inhibitor heavy chain 4)
- LOC132342103 (pancreatic trypsin inhibitor)
- MARCOL (MARCO like)
- SLCO1B2 (solute carrier organic anion transporter family member 1B2)
- ITIH5 (inter-alpha-trypsin inhibitor heavy chain 5)
- TKDP2 (trophoblast Kunitz domain protein 2)
- LOC100296105 (double-headed protease inhibitor, submandibular gland)
- ITIH3 (inter-alpha-trypsin inhibitor heavy chain 3)
- KAZALD1 (Kazal type serine peptidase inhibitor domain 1)
- ITIH1 (inter-alpha-trypsin inhibitor heavy chain 1)
- SPINK13 (serine peptidase inhibitor Kazal type 13)
- A0A3Q1M4H9
- SERPINI2 (serpin family I member 2)
- SPINT3 (serine peptidase inhibitor, Kunitz type 3)
- SLCO6A1 (solute carrier organic anion transporter family member 6A1)
- LOC777593 (uncharacterized LOC777593)

Genes annotated directly: enables, IBA (12):
A0A3Q1LTY4, G3MX02, HRG, LOC512548, MANSC4, SPINK6, WFDC10A, WFDC10B, WFDC15B, WFDC18, WFDC3, WFDC5

Genes annotated directly: enables, IBA; IEA (4):
PCSK1N, SPINK5, SPINK7, SPINK9

Genes annotated directly: enables, IEA; ISS; IBA (7):
- AMBP (alpha-1-microglobulin/bikunin precursor)
- SERPINA3 (serpin peptidase inhibitor, clade A (alpha-1 antiproteinase, antitrypsin), member 3)
- SERPINA3-2 (SERPIN A3-2)
- SERPINA3-6 (serpin A3-6)
- SERPINA3-7 (endopin 2)
- SERPINA3-8 (SERPINA3-8)
- SERPINA5 (serpin family A member 5)

GO term: serine-type endopeptidase inhibitor activity
Binds to and stops, prevents or reduces the activity of a serine-type endopeptidase.
Identifier: GO:0004867
Parent terms: is a endopeptidase inhibitor activity
